# Giant cell arteritis

Organism: Homo sapiens
Source: miEAA, MNDR precursor

microRNAs (6):
hsa-mir-146b, hsa-mir-299, hsa-mir-21, hsa-mir-155, hsa-mir-146a, hsa-mir-150
